Relations of Homo sapiens ARSA in curated interaction databases, through Pathway Commons

ARSA interacts with ADAMTS12 (BioGRID) [PMID 33961781]; ANXA11 (IntAct/BioGRID) [PMID 32296183]; ART5 (BioGRID) [PMID 33961781]; BMPR2 (HPRD) [PMID 15188402]; C22orf39 (IntAct) [PMID 32296183]; CALR (BioGRID) [PMID 33961781]; CAMK2B (IntAct/BioGRID) [PMID 32296183]; CCDC22 (IntAct/BioGRID) [PMID 32296183]; CDC45 (BioGRID) [PMID 33961781]; CETN2 (IntAct/BioGRID) [PMID 21988832]; CLEC4G (IntAct/BioGRID) [PMID 18230642, 18624398]; CLGN (BioGRID) [PMID 33961781]; CNPY3 (BioGRID) [PMID 33961781]; CNTNAP3 (BioGRID) [PMID 33961781]; CTSL (HPRD) [PMID 11777924]; CTU1 (BioGRID) [PMID 33961781]; CUL3 (BioGRID) [PMID 35563538]; DEFB135 (BioGRID) [PMID 33961781]; DNAJC3 (BioGRID) [PMID 33961781]; DNASE2B (IntAct/BioGRID) [PMID 28514442, 33961781]; DPEP2 (IntAct/BioGRID) [PMID 28514442]; EDN3 (BioGRID) [PMID 33961781]; EID2B (IntAct/BioGRID) [PMID 32296183]; ENKD1 (IntAct) [PMID 32296183]; ERFE (BioGRID) [PMID 33961781].
ARSA interacts with FBXL12 (BioGRID) [PMID 33961781]; FBXO21 (BioGRID) [PMID 33961781]; FOXI1 (IntAct/BioGRID) [PMID 32296183]; GAL3ST1 (HPRD) [PMID 2562955]; GALNS (IntAct/BioGRID) [PMID 26186194, 28514442, 33961781]; GAS6 (BioGRID) [PMID 33961781]; GFPT2 (BioGRID) [PMID 26186194]; HSCB (IntAct/BioGRID) [PMID 28380382]; HSP90B1 (BioGRID) [PMID 33961781]; HSPA5 (BioGRID) [PMID 33961781]; HSPD1 (BioGRID) [PMID 33961781]; INSL5 (IntAct/BioGRID) [PMID 28514442]; KLK5 (IntAct/BioGRID) [PMID 28514442, 33961781]; LRPAP1 (BioGRID) [PMID 33961781]; MANF (BioGRID) [PMID 33961781]; MESD (IntAct/BioGRID) [PMID 26186194, 28514442, 33961781]; NAAA (BioGRID) [PMID 33961781]; NCR3 (BioGRID) [PMID 33961781]; NDUFV3 (BioGRID) [PMID 33961781]; NFXL1 (BioGRID) [PMID 33961781]; NT5C1A (BioGRID) [PMID 33961781]; NXPH4 (BioGRID) [PMID 33961781]; PDIA4 (BioGRID) [PMID 33961781]; PDIA5 (BioGRID) [PMID 26186194, 33961781]; PKN1 (IntAct/BioGRID) [PMID 32296183].
ARSA interacts with PLAUR (IntAct/BioGRID) [PMID 26186194, 28514442, 33961781]; PLD4 (BioGRID) [PMID 35007762]; POGLUT2 (BioGRID) [PMID 33961781]; POU1F1 (IntAct/BioGRID) [PMID 32296183]; PPIC (IntAct/BioGRID) [PMID 21988832]; PPOX (BioGRID) [PMID 26186194]; PROP1 (IntAct/BioGRID) [PMID 32296183]; PTPRK (IntAct/BioGRID) [PMID 26186194, 28514442, 33961781]; RAB25 (BioGRID) [PMID 33961781]; RHOXF2 (IntAct/BioGRID) [PMID 32296183]; SCGB1D1 (IntAct/BioGRID) [PMID 28514442, 33961781]; SEMA3B (BioGRID) [PMID 33961781]; SGSH (BioGRID) [PMID 33961781]; SH2D3A (BioGRID) [PMID 33961781]; SNCA (BioGRID) [PMID 31312839]; SUMF1 (BIND/IntAct/BioGRID) [PMID 16368756, 26186194, 28514442, 33961781]; SUSD4 (IntAct/BioGRID) [PMID 28514442]; TFAP2A (IntAct) [PMID 24835590]; TGOLN2 (BioGRID) [PMID 35696571]; TMEM25 (IntAct/BioGRID) [PMID 26186194, 28514442, 33961781]; TNFRSF6B (BioGRID) [PMID 33961781]; TRAV20 (BioGRID) [PMID 33961781]; TRIM67 (BioGRID) [PMID 36215168]; TRIP13 (IntAct/BioGRID) [PMID 21516116, 25416956, 25910212, 26871637, 32296183]; TUBB8 (BioGRID) [PMID 33961781].
ARSA interacts with UPK1A (BioGRID) [PMID 33961781]; VENTX (IntAct/BioGRID) [PMID 32296183]; WNT16 (BioGRID) [PMID 33961781]; ZBTB43 (IntAct/BioGRID) [PMID 26186194, 28514442, 33961781].